Gene list: bestrophinopathy(DOID:0050662)
Species: Caenorhabditis elegans
Database: WormEnrichr library Human Diseases from WormBase 2018
Set type: genes linked to a human disease

Genes (27):
- best-1 (Bestrophin homolog 1)
- best-10 (Bestrophin homolog)
- best-11 (Bestrophin homolog)
- best-12 (Bestrophin homolog 12)
- best-13 (Bestrophin homolog 13)
- best-14 (Bestrophin homolog 14)
- best-15 (Bestrophin homolog 15)
- best-16 (Bestrophin homolog)
- best-17 (Bestrophin homolog 17)
- best-18 (Bestrophin homolog;Bestrophin homolog 18)
- best-19 (Bestrophin homolog)
- best-2 (Bestrophin homolog 2)
- best-20 (Bestrophin homolog)
- best-21 (Bestrophin homolog)
- best-22 (Bestrophin homolog;Bestrophin homolog 22)
- best-23 (Bestrophin homolog)
- best-24 (Bestrophin homolog 24)
- best-25 (Bestrophin homolog 25)
- best-26 (Bestrophin homolog 26)
- best-3 (Bestrophin homolog)
- best-4 (Bestrophin homolog)
- best-5 (Bestrophin homolog 5)
- best-6 (Bestrophin-6)
- best-7 (Bestrophin homolog)
- best-8 (Bestrophin homolog)
- best-9 (Bestrophin homolog 9)
- C09B9.85 (Bestrophin homolog)
